Organism: Saccharomyces cerevisiae S288C
Source: Gene Ontology annotations
Aspect: biological process
Evidence codes: IBA biological aspect of ancestor; IGI genetic interaction; IMP mutant phenotype

Genes annotated directly (3):
- BFA1 (Bfa1p): involved in, IBA
- SKG6 (Skg6p): involved in, IGI with HOF1 PMID:16816427; IMP PMID:16816427
- TOS2 (Tos2p): involved in, IMP PMID:16816427

Further genes annotated to more specific terms (1):
CDC28

GO term: negative regulation of mitotic cytokinesis
Any process that stops, prevents or reduces the frequency, rate or extent of mitotic cytokinesis.
Identifier: GO:1902413
Synonyms: down regulation of cytokinesis after mitosis; down regulation of mitotic cytokinesis; down-regulation of cytokinesis after mitosis; down-regulation of mitotic cytokinesis; downregulation of cytokinesis after mitosis; downregulation of mitotic cytokinesis
Parent terms: is a negative regulation of cytokinesis; is a regulation of mitotic cytokinesis
Regulates: negatively regulates mitotic cytokinesis
Child terms with annotated genes: negative regulation of mitotic cytokinetic process (1)
